molybdate ion export from vacuole
Candida dubliniensis CD36, Gene Ontology annotations

The directed movement of molybdate ions out of the vacuole.

Identifier: GO:0090414
Parent terms: is a molybdate ion transport; is a vacuolar transmembrane transport
Aspect: biological process
Evidence codes: IEA electronic annotation

Genes annotated directly (1):
- CD36_19100 (DNA-binding ATPase): acts upstream of or within, IEA
